GO term: FK506 binding
Species: Rattus norvegicus
Database: Gene Ontology annotations
Description: Binding to a 23-membered macrolide lactone FK506.
Identifier: GO:0005528
Parent terms: is a macrolide binding
Aspect: molecular function
Evidence codes: IDA direct assay; IEA electronic annotation; ISO sequence orthology

Genes annotated directly (3):
- Fkbp10 (FKBP prolyl isomerase 10): enables, IEA; ISO
- Fkbp1a (FKBP prolyl isomerase 1A): enables, IDA PMID:9013543; IEA; ISO
- Fkbp1b (FKBP prolyl isomerase 1B): enables, IDA PMID:9013543; IEA; ISO
